# hyp9(WBbt:0004380)

Organism: Caenorhabditis elegans
Source: WormEnrichr library Anatomic Associations WormBase 2018
Set type: genes associated with an anatomical structure

Genes (55):
- nhr-25 (Nuclear hormone receptor family member nhr-25)
- lit-1 (Serine/threonine kinase NLK)
- vha-17 (V-type proton ATPase subunit e)
- psa-3 (Transcriptional coregulator psa-3)
- apl-1 (Amyloid-beta-like protein)
- sur-5 (Acetoacetyl-CoA synthetase)
- sma-3 (Dwarfin sma-3)
- nas-33 (Zinc metalloproteinase nas-33)
- mab-23 (DM domain-containing protein mab-23)
- elt-3 (Transcription factor elt-3)
- peb-1 (FLYWCH-type zinc finger-containing protein peb-1)
- lin-44 (Abnormal cell lineage protein 44)
- blmp-1 (B lymphocyte-induced maturation protein 1 homolog)
- inx-12 (Innexin-12)
- ceh-88 (Homeobox domain-containing protein)
- cri-2 (Putative metalloproteinase inhibitor tag-225)
- nhr-41 (Nuclear Hormone Receptor family;Nuclear hormone receptor E75;Nuclear receptor)
- dmd-3 (Doublesex- and mab-3-related transcription factor dmd-3)
- lin-29 (C2H2-type domain-containing protein;Zinc finger transcription factor lin-29)
- mlt-8 (uncharacterized protein)
- lon-3 (Cuticle collagen lon-3)
- nas-36 (Zinc metalloproteinase nas-36)
- mfb-1 (F-box domain-containing protein)
- inx-11 (Innexin;Innexin-11)
- cut-6 (Cuticlin-6)
- ace-2 (Carboxylic ester hydrolase)
- R09A8.5 (Protein TEX261)
- ceh-14 (LIM/homeobox protein ceh-14)
- nas-37 (Zinc metalloproteinase nas-37)
- cki-1 (Cyclin-dependent kinase inhibitor 1)
- vav-1 (Protein vav;Protein vav-1)
- rncs-1 (ncRNA)
- wrt-8 (Warthog protein 8 N-product)
- wrt-4 (Warthog protein 4 N-product)
- inx-13 (Innexin)
- itr-1 (Inositol 1,4,5-trisphosphate receptor itr-1)
- mlt-10 (Molting protein mlt-10)
- sem-4 (Spalt-like protein sem-4)
- nob-1 (Homeobox protein nob-1)
- hpl-1 (Chromobox protein homolog hpl-1)
- nhr-208 (Nuclear Hormone Receptor family)
- H10E21.1 (Transposase)
- smf-3 (NRAMP-like transporter smf-3)
- nhr-206 (Nuclear receptor)
- wrt-1 (Warthog protein 1 N-product)
- btbd-10 (BTB domain-containing protein)
- daf-4 (Cell surface receptor daf-4;Serine/threonine-protein kinase receptor;receptor protein serine/threonine kinase)
- tmem-184 (Transmembrane protein 184B)
- daf-3 (Smad protein daf-3)
- vab-7 (Homeobox protein vab-7)
- arl-1 (ADP-ribosylation factor-like protein 1)
- qua-1 (Protein qua-1)
- unc-73 (CRAL-TRIO domain-containing protein;DH domain-containing protein;Rho guanine nucleotide exchange factor 26;Triple functional domain protein)
- abcx-1 (ABC transporter family G domain-containing protein)
- nud-2 (Protein nud-2)
